GO term: THO complex
Organism: Rattus norvegicus
Source: Gene Ontology annotations
Aspect: cellular component
Evidence codes: IBA biological aspect of ancestor; IEA electronic annotation; ISO sequence orthology
The THO complex is a nuclear complex that is required for transcription elongation through genes containing tandemly repeated DNA sequences. The THO complex is also part of the TREX (TRanscription EXport) complex that is involved in coupling transcription to export of mRNAs to the cytoplasm. In S. cerevisiae, it is composed of four subunits: Hpr1p, Tho2p, Thp1p, and Mft1p, while the human complex is composed of 7 subunits.
Identifier: GO:0000347
Parent terms: is a nuclear protein-containing complex
Child terms with annotated genes: THO complex part of transcription export complex (7)

Genes annotated directly (6):
- Thoc1 (THO complex subunit 1): part of, ISO
- Thoc5 (THO complex subunit 5): part of, ISO
- Thoc2l (THO complex subunit 2-like): part of, IEA
- Thoc2 (THO complex subunit 2): part of, IEA; ISO
- Thoc7 (THO complex subunit 7): part of, IEA; ISO
- Thoc6 (THO complex subunit 6): part of, IBA; ISO

Further genes annotated to more specific terms (1):
- Thoc3 (THO complex subunit 3)
